RBMS3 (Homo sapiens): relations recorded in curated interaction databases

RBMS3 interacts with APEX1 (BioGRID) [PMID 28986522]; APOBEC3F (BioGRID) [PMID 33961781]; APP (BIND); ATF2 (BIND) [PMID 15546613]; BCAR1 (BioGRID) [PMID 33001583]; CEBPA (BIND) [PMID 15588942]; CEBPD (BIND) [PMID 15588942]; CEBPE (BIND) [PMID 15588942]; CREBBP (BIND) [PMID 15619633]; DAP3 (BioGRID) [PMID 33961781]; DAZL (BioGRID) [PMID 29395067]; DNMT1 (BIND) [PMID 15688037]; DNMT3A (BIND) [PMID 15688037]; DNMT3B (BIND) [PMID 15688037]; E2F1 (BIND) [PMID 10766737, 11799067]; E2F2 (BIND) [PMID 10766737]; E2F3 (BIND) [PMID 10766737]; E2F4 (BIND) [PMID 10766737, 11799067, 15525513, 15782160]; ELP3 (BIND) [PMID 15616580]; FAM120A (BioGRID) [PMID 33961781]; FASTKD2 (BioGRID) [PMID 33961781]; H3-4 (BIND) [PMID 15619633, 16025112]; H4C1 (BIND) [PMID 15688037]; H4C11 (BIND) [PMID 15688037]; H4C12 (BIND) [PMID 15688037].
RBMS3 interacts with H4C13 (BIND) [PMID 15688037]; H4C14 (BIND) [PMID 15688037]; H4C15 (BIND) [PMID 15688037]; H4C16 (BIND) [PMID 15688037]; H4C2 (BIND) [PMID 15688037]; H4C3 (BIND) [PMID 15688037]; H4C4 (BIND) [PMID 15688037]; H4C5 (BIND) [PMID 15688037]; H4C6 (BIND) [PMID 15688037]; H4C8 (BIND) [PMID 15688037]; H4C9 (BIND) [PMID 15688037]; HDAC1 (BIND) [PMID 15619633, 15688037]; HDAC2 (BIND) [PMID 15619633]; HDAC3 (BIND) [PMID 15619633]; HDAC4 (BIND) [PMID 15619633]; HDAC5 (BIND) [PMID 15619633]; HES1 (BIND) [PMID 15546612]; JUN (BIND) [PMID 15546613]; KAT2B (BIND) [PMID 15616580]; KRT25 (BIND) [PMID 15546612]; LARP7 (BioGRID) [PMID 29845934]; MALSU1 (BioGRID) [PMID 33961781]; MAPT (IntAct) [PMID 26269332]; MCAT (BioGRID) [PMID 33961781]; MECP2 (BIND) [PMID 14633992].
RBMS3 interacts with MRPL13 (BioGRID) [PMID 33961781]; MRPL15 (BioGRID) [PMID 33961781]; MRPL16 (BioGRID) [PMID 33961781]; MRPL17 (BioGRID) [PMID 33961781]; MRPL19 (BioGRID) [PMID 26186194]; MRPL2 (BioGRID) [PMID 33961781]; MRPL20 (BioGRID) [PMID 33961781]; MRPL27 (BioGRID) [PMID 33961781]; MRPL28 (BioGRID) [PMID 33961781]; MRPL30 (IntAct/BioGRID) [PMID 26186194, 28514442, 33961781]; MRPL32 (BioGRID) [PMID 33961781]; MRPL35 (BioGRID) [PMID 33961781]; MRPL40 (IntAct/BioGRID) [PMID 26186194, 28514442]; MRPL42 (BioGRID) [PMID 33961781]; MRPL44 (BioGRID) [PMID 33961781]; MRPL45 (BioGRID) [PMID 33961781]; MRPL46 (BioGRID) [PMID 33961781]; MRPL48 (BioGRID) [PMID 33961781]; MRPL51 (BioGRID) [PMID 33961781]; MRPL55 (BioGRID) [PMID 26186194, 33961781]; MRPL58 (BioGRID) [PMID 26186194]; MRPL9 (BioGRID) [PMID 26186194, 33961781]; MRPS18A (BioGRID) [PMID 26186194, 33961781]; MRPS26 (BioGRID) [PMID 33961781]; MRPS30 (BioGRID) [PMID 33961781].
RBMS3 interacts with MRPS5 (BioGRID) [PMID 33961781]; MRPS9 (BioGRID) [PMID 33961781]; MTERF3 (BioGRID) [PMID 33961781]; MYC (BioGRID) [PMID 35013218]; MYCN (BioGRID) [PMID 35013218]; NGRN (IntAct/BioGRID) [PMID 26186194, 28514442, 33961781]; PIAS2 (BIND) [PMID 15580267]; POLR2A (BIND) [PMID 15546612]; PTCD1 (BioGRID) [PMID 33961781]; RALY (BioGRID) [PMID 33961781]; RBL2 (BIND) [PMID 15525513]; RBPJ (BIND) [PMID 15546612]; RCC1L (BioGRID) [PMID 33961781]; REST (BIND) [PMID 15035981]; SART3 (IntAct/BioGRID) [PMID 26186194, 28514442, 33961781]; SMARCA4 (BIND) [PMID 15035981, 15616580]; SMARCA5 (BIND) [PMID 15616580]; SMARCC2 (BIND) [PMID 15035981]; SP1 (BIND) [PMID 15619633]; SP3 (BIND) [PMID 15619633]; STAU1 (BioGRID) [PMID 36232890]; SUPT16H (BIND) [PMID 15546612]; TRUB2 (BioGRID) [PMID 33961781]; YARS2 (BioGRID) [PMID 33961781]; YTHDF1 (BioGRID) [PMID 34133714].